Organism: Homo sapiens
Source: singleCellBase
Tissue: Thymus

Markers, PMID 32079746 (20):
SLPI, CALML5, KRT19, S100A9, KRT1, KRT7, PERP, LGALS3, WFDC2, SPINK5, DEFB1, SFN, C19orf33, ANXA1, KRT6A, AQP3, KRT10, LY6D, CXCL17, TACSTD2

Cell type: Mtec(iii), Thymus
Papers: A cell atlas of Human thymic development defines T cell repertoire formation
